transcription coactivator activity (GO:0003713)
Mus musculus, miEAA, GO Annotations indirect mature

microRNAs (239):
mmu-miR-362-5p, mmu-miR-181d-5p, mmu-miR-466q, mmu-miR-208a-5p, mmu-miR-876-5p, mmu-miR-500-3p, mmu-miR-92a-3p, mmu-miR-669b-5p, mmu-miR-145b, mmu-miR-199a-5p, mmu-miR-292a-5p, mmu-miR-3083-5p, mmu-miR-363-5p, mmu-miR-762, mmu-miR-547-3p, mmu-miR-5107-5p, mmu-miR-1897-5p, mmu-miR-16-5p, mmu-miR-706, mmu-miR-30d-5p, mmu-miR-346-5p, mmu-miR-543-3p, mmu-miR-3110-5p, mmu-miR-290b-5p, mmu-miR-330-5p,
mmu-miR-298-5p, mmu-miR-1198-5p, mmu-miR-7042-3p, mmu-miR-681, mmu-miR-7b-5p, mmu-miR-34a-3p, mmu-miR-1981-5p, mmu-miR-3089-5p, mmu-miR-26a-5p, mmu-miR-337-3p, mmu-miR-30b-5p, mmu-miR-133a-3p, mmu-miR-1a-3p, mmu-miR-351-5p, mmu-miR-466n-3p, mmu-miR-3470a, mmu-miR-1933-5p, mmu-miR-124-3p, mmu-miR-665-3p, mmu-miR-1971, mmu-miR-216a-5p, mmu-miR-466c-5p, mmu-miR-541-5p, mmu-miR-339-5p, mmu-miR-1927,
mmu-miR-434-3p, mmu-miR-5135, mmu-miR-5113, mmu-miR-466h-3p, mmu-miR-672-5p, mmu-miR-1197-3p, mmu-miR-122-5p, mmu-miR-1929-5p, mmu-miR-1199-5p, mmu-miR-3572-3p, mmu-miR-467g, mmu-miR-3470b, mmu-miR-743b-3p, mmu-miR-3087-3p, mmu-miR-199b-3p, mmu-miR-693-3p, mmu-miR-495-3p, mmu-miR-344-3p, mmu-miR-17-5p, mmu-miR-138-5p, mmu-miR-1192, mmu-miR-804, mmu-miR-28b, mmu-miR-511-5p, mmu-miR-28c,
mmu-miR-136-5p, mmu-miR-664-3p, mmu-miR-129-2-3p, mmu-miR-5101, mmu-miR-212-3p, mmu-miR-694, mmu-miR-361-5p, mmu-miR-7650-3p, mmu-miR-425-5p, mmu-miR-599, mmu-miR-3064-5p, mmu-miR-34b-5p, mmu-miR-1970, mmu-miR-1896, mmu-miR-669m-3p, mmu-miR-27a-3p, mmu-miR-466k, mmu-miR-329-3p, mmu-miR-431-5p, mmu-miR-326-3p, mmu-miR-33-5p, mmu-miR-3095-3p, mmu-miR-297a-5p, mmu-miR-344e-3p, mmu-miR-29b-3p,
mmu-miR-1936, mmu-miR-200a-3p, mmu-miR-9-5p, mmu-miR-340-5p, mmu-miR-181c-5p, mmu-miR-743a-3p, mmu-miR-7116-3p, mmu-miR-335-3p, mmu-miR-19a-3p, mmu-miR-466p-3p, mmu-miR-24-3p, mmu-miR-677-5p, mmu-miR-466i-3p, mmu-miR-466a-3p, mmu-miR-466e-5p, mmu-miR-5125, mmu-miR-377-3p, mmu-miR-203-3p, mmu-miR-5123, mmu-miR-182-5p, mmu-miR-10a-5p, mmu-miR-290a-5p, mmu-miR-132-3p, mmu-miR-328-3p, mmu-miR-466d-5p,
mmu-miR-466g, mmu-miR-27a-5p, mmu-miR-324-3p, mmu-miR-1949, mmu-miR-466m-3p, mmu-miR-323-3p, mmu-miR-466p-5p, mmu-miR-181b-5p, mmu-miR-34a-5p, mmu-miR-221-3p, mmu-miR-680, mmu-miR-466o-3p, mmu-miR-669f-3p, mmu-miR-3085-3p, mmu-miR-210-3p, mmu-miR-344d-3p, mmu-miR-3473c, mmu-miR-1967, mmu-miR-3061-3p, mmu-let-7b-5p, mmu-miR-217-5p, mmu-miR-690, mmu-miR-1946a, mmu-miR-129-1-3p, mmu-miR-692,
mmu-miR-216b-5p, mmu-miR-30c-5p, mmu-miR-301b-3p, mmu-miR-466o-5p, mmu-miR-130a-3p, mmu-miR-200b-3p, mmu-miR-1905, mmu-miR-125a-5p, mmu-miR-669c-3p, mmu-miR-146a-5p, mmu-miR-5110, mmu-miR-466b-5p, mmu-miR-3099-3p, mmu-miR-1953, mmu-miR-26b-5p, mmu-miR-345-5p, mmu-miR-129-5p, mmu-miR-466a-5p, mmu-miR-200c-3p, mmu-miR-501-5p, mmu-miR-380-3p, mmu-miR-20a-5p, mmu-miR-223-3p, mmu-miR-590-3p, mmu-miR-709,
mmu-miR-466f-3p, mmu-miR-146b-5p, mmu-miR-466i-5p, mmu-let-7a-5p, mmu-miR-582-5p, mmu-miR-22-3p, mmu-miR-195a-5p, mmu-miR-149-5p, mmu-miR-3473a, mmu-miR-146a-3p, mmu-miR-3075-5p, mmu-miR-875-5p, mmu-miR-511-3p, mmu-miR-125b-5p, mmu-miR-142a-3p, mmu-miR-696, mmu-miR-501-3p, mmu-miR-466d-3p, mmu-miR-10b-5p, mmu-miR-375-3p, mmu-miR-1930-5p, mmu-miR-466c-3p, mmu-miR-1264-3p, mmu-miR-3095-5p, mmu-miR-1954,
mmu-miR-433-3p, mmu-miR-3065-5p, mmu-miR-5130, mmu-miR-30a-5p, mmu-miR-362-3p, mmu-miR-539-5p, mmu-miR-546, mmu-miR-155-5p, mmu-miR-466l-5p, mmu-miR-1187, mmu-miR-185-5p, mmu-miR-484, mmu-miR-3057-5p, mmu-miR-1903, mmu-miR-203-5p, mmu-miR-5127, mmu-miR-204-5p, mmu-miR-297b-3p, mmu-miR-410-3p, mmu-miR-206-3p, mmu-miR-466b-3p, mmu-miR-532-5p, mmu-miR-6951-3p, mmu-miR-467f, mmu-miR-190a-5p,
mmu-miR-15a-5p, mmu-miR-344c-3p, mmu-miR-139-5p, mmu-miR-758-3p, mmu-miR-669e-5p, mmu-miR-882, mmu-miR-30e-5p, mmu-miR-466e-3p, mmu-miR-150-5p, mmu-miR-1195, mmu-miR-34c-5p, mmu-miR-181a-5p, mmu-miR-451a, mmu-miR-19b-3p
